Factor: RYBP (RING1 and YY1 binding protein)
Organism: Homo sapiens
Source: ChIP-Atlas target genes
Method: ChIP-seq peaks within 5 kb of the transcription start site, averaged over public experiments; at most 1,000 genes are listed

Genes ranked by mean peak score (1000):
ILF2, KNL1, PRMT5, POLR3E, TIA1, POLG, NCOA7, SACM1L, LTA4H, HSPA6, DPP9, CFAP418, MYNN, ACTRT3, DUX4, DCT, METTL26, TRIM7, PSMA3, RAB11A, PLXDC1, LUC7L2, FMC1-LUC7L2, FMC1, H4C8,
VMA22, HES7, ALOXE3, BRMS1, B4GAT1, RNASE4, ANG, PPP6R3, PCGF2, BORCS6, RS1, PPEF1, NDUFS7, SHF, DHX40, LASP1, BCAR3, HMGN4, ZNF839, FBXO31, SCAND3, ZCCHC7, SMARCC2, MTRNR2L8, C10orf88,
UGT1A3, DNAAF11, RNF130, CCDC107, LEMD3, CDIP1, KLHL35, MTRNR2L1, SRP19, KCNJ9, WBP4, ELF1, PMS2, AIMP2, PBX3, TK2, CKLF-CMTM1, CKLF, ASAP2, RPA2, VPS29, RAD9B, NBPF1, RPS29, HHIPL1,
CCDC85C, TMED1, H2BC26, H2AC25, TAOK2, GPR180, MTRNR2L2, MSH3, DHFR, GPR88, EVI5, SLC7A2, KDM3A, SHISAL2A, MED16, ATL3, TMEM259, ZNF473, VRK3, GSTA4, NKX2-4, USP14, ZFYVE27, TRIM62, OR1F1,
DIABLO, NXNL1, FAM43B, ZCWPW1, MEPCE, PAMR1, NEXMIF, UBE2E3, HDAC2, KBTBD7, FRG2, TWIST2, UNC45B, ABT1, TBCB, POLR2I, OVOL3, COL23A1, PTPRS, UTP11, PMF1-BGLAP, PMF1, EXD1, CHP1, SAXO5,
MEX3D, EZH1, NSD2, AIP, PPY, WDR36, RFC1, SLC27A4, RIOK2, PODXL2, UBE2Q1, SP5, SEH1L, ADNP, EIF3B, KCNC1, CNN2, PLLP, ARFGAP3, HMCN2, RRP1B, HSF2BP, CDC16, LRRC10B, MESP2,
TASOR, ENO1, HMGB1, FAM76A, NEFH, ZFR2, MTA3, KCNG3, RHBDD1, GPR26, PDZRN3, HBQ1, HBA1, SLC49A4, HSPBAP1, TMEM139, CASP2, RGMB, ZNF438, CNTRL, C5, KCNK3, CCNJ, SPOP, RYBP,
ARHGAP35, SNAPC2, CTXN1, HIF3A, REM2, KCTD12, FZD9, MGA, MLF1, TMEM80, DEAF1, E2F6, CNIH3, PUS3, DDX25, DGKH, PTP4A2, NRXN1, TMEM185B, RNF227, DUSP7, EPHX2, EGR2, RAB4A, MSL2,
OLIG1, MLLT1, PGAP2, SYCE2, MEIOB, MEAF6, ASCL2, LARS1, PLEKHG2, RGPD2, RGPD1, TMEM64, URGCP, UBE2D4, ZFR, KHSRP, XKR9, LACTB2, PAQR9, ABCA3, STK25, NOC3L, ZNF628, HLTF, CDK5RAP3,
PAXBP1, COA3, CNTD1, KCNS1, ATOH7, TMED5, CCDC18, DUSP2, LRP2, ZNHIT3, LCLAT1, PER3, NRP2, LARP1, DDAH1, JPH1, B3GAT2, TRIM59, ODC1, FJX1, CYP2R1, TRIM44, MAPK8, RAMAC, PPM1G,
TIMM44, NUDCD1, HR, JAG2, SCAPER, MAP3K21, ZPBP2, IKZF3, EZR, AEBP2, CCNF, RNF32, PRKG1, LY75-CD302, LY75, OXTR, CHRNB4, STAG3, GPC2, THOP1, SGTA, C3orf80, SP9, PPP1R36, MSH5,
CLIC1, BEST1, ADRB1, AP3S1, TM7SF3, ZDHHC6, VTI1A, GSR, KCNH4, HCRT, COPS7A, ZYG11A, NTN1, CD8A, SUGCT, MPLKIP, MELTF, LINGO3, SLC6A4, PPM1M, PC, BCL7B, EVL, SIX2, PNPO,
NOTCH1, NEUROG1, IRGM, GLS2, SDF2L1, NSUN5, FOXRED2, STAT1, SLC33A2, LIMD2, GPT, CPQ, SLC9A2, MPHOSPH6, INA, SOX30, EFHD1, SLC35A4, RASL10A, MFAP3L, APBB3, NR1D1, KIAA1191, KCNA7, CEP70,
ARL10, ARAP3, RPP40, MTHFD1, AJUBA, TCAIM, CYB561, IFT140, CRAMP1, CBY3, SPDYA, UBE2V2, RPP25, CIMIP6, CCDC88C, ZNF783, ADORA2B, UNC5A, LIPE, KCND3, NEFL, JPH4, CELF6, SLC22A4, PMVK,
CTNNA2, FOXF2, DYDC2, DYDC1, UNG, THNSL1, IRAK3, DAB1, ALKBH2, HMGN3, PTCHD4, STXBP2, PCP2, SLC3A2, SFRP5, EPB41L5, NTSR2, ERCC6, EGR4, CRELD1, UQCC2, STUM, IGFBP4, DLEC1, CC2D1A,
BRME1, TARBP1, RLN3, KBTBD6, IL27RA, USP4, FARP1, UPB1, CD37, C11orf96, BRWD1, TLL2, LRRTM1, HSF5, C2CD2, ATIC, ANP32B, TMEM186, PMM2, SYNGR3, RPL31, TCF20, GGACT, TIMM22, LRP6,
RGMA, CEP131, RTN2, PPM1N, PM20D2, ATP2A1, TMEM106B, CAND1, PLXND1, LMCD1, PTPRU, NADK2, FZD2, LOC112694756, KCNC3, GTF3A, PTPRO, CEP68, ANKLE2, TRA2B, THEM6, ITGB3BP, GCFC2, EFCAB7, ANXA2R,
ZSCAN2, PCDH8, TMEM178A, RPIA, RASSF10, PSME4, PHLDA3, HSPA4L, DNAJC11, CTDSPL, ACYP2, TLX2, KCTD1, L2HGDH, DMAC2L, VPS16, PCED1A, KCNA3, RGS2, PRR3, NOP14, GRK4, GNL1, SDF4, NPL,
KIF27, B3GALT6, AK5, LUC7L3, GRIN2D, RAX, FAM151B, TARS3, NPM1, TMEM268, NOL4, LRRC8B, CEBPA, CDK6, CDH23, BMS1, TBC1D13, SFT2D2, GPR139, CEP295, TDRD10, SHE, LENG9, PLEKHG4, FAM78B,
HEMK2, FAM111A, ADARB2, TMEM242, MLXIP, VPS26B, PHF20, NCAPD3, MYBBP1A, GGT6, FBXL4, ZNF319, USB1, PEDS1-UBE2V1, PEDS1, COL9A1, CCNA1, SLC6A17, AATF, ZNF354C, NT5E, LRP2BP, FRA10AC1, DLL3, CCDC177,
ANKRD37, LOX, GALR3, TYSND1, NFATC2, NCK1, LHFPL3, KIF17, FZD4, APOLD1, OSCP1, HES6, HEPN1, CDPF1, TMEM275, GFI1B, WIF1, SIMC1, C1QL3, GNB4, RMP64, RNF149, URI1, BDH1, BMPR1B,
IL17RB, CHDH, TRIL, NEK3, IL15RA, LHX4, L3MBTL1, INPP4B, BUD13, FNIP2, CMPK2, WDR76, NOTCH2, MFAP1, KCTD13, DYRK4, DOC2B, SHISAL2B, FLT3, TSLIG1, SMC1B, RIBC2, RBBP4, GABBR2, CCDC116,
IL17RC, SACK1F, TBC1D15, PTF1A, PRELID3A, PDXP, PDIA4, ARHGAP32, AK2, RANBP3, ADAMTS16, ACBD6, RAD54B, SLC7A5, PAQR7, USP31, RNF169, NXPH2, FERMT1, EFCAB6, DHDDS, DNAJC6, COA7, WDR35, C2orf72,
AP3S2, IFT56, RNF125, PEX3, KCNF1, FAM221A, FAAH, CLUH, ADAT2, UBE2QL1, TNFRSF9, POMGNT2, GDI2, GAS7, FOXE3, SNAI1, KCNK12, ADCY5, SHQ1, PRMT3, PDHB, LAMC3, DTNB, ZFHX4, OPRD1,
SLC5A3, MRPS6, GDA, CPEB1, CORO6, UTS2R, LTK, HELT, BIK, TOMM5, RPS13, GAREM2, IHH, CENPV, CCDC183, RASGRF1, TM9SF1, MTRNR2L9, GALNT18, EPC1, AP1S1, SUPV3L1, ST6GALNAC5, SLC35D3, SLC30A2,
SLC12A5, POLE4, HTRA4, GPR62, CNPY3, WASF1, TMEM121, POU3F1, INPP1, CDC40, RNF157, KCNG1, FZD6, MBNL1, DOCK3, EPHA6, CRH, ZMYND10, NPRL2, IGFBPL1, GTF3C3, FGFBP3, CYB561D2, CDH20, ZP3,
XRN2, PAFAH2, DLL4, RBM18, OSTM1, MRRF, SNN, SLC15A3, RERG, CNOT1, CABP1, HOXC13, HIRIP3, CNTLN, CDKN1C, PPT1, NPR3, MAPT, TMEM178B, STEAP1B, SREBF1, FAM234B, ITGB8, HEATR3, RABGGTA,
NFX1, B4GALNT1, TXLNA, RNF212, NETO2, DCHS2, CHCT1, BMP8A, TRABD2A, RANBP2, IP6K1, PLD5, KANSL3, FER1L5, ZNF571, ZNF540, GJD3, AVEN, RNF145, POLR3B, KLF9, HELZ, CALM2, CACNG4, TRIM14,
DENND6A, CNKSR2, AGPS, RTN1, HNF4G, HLCS, C2CD4D, SURF4, NFYB, MXD1, GPR150, PGCKA1, ZNF415, SDC1, RTL8B, FAM110D, PGBDF, WTIP, SPG7, SLC47A1, CFAP92, SERPINB6, NANP, CAMKV, UBE2Q2,
NOS1, NEIL1, LIN7A, USP2, PIK3IP1, NOP16, MMP9, KCNQ5, HIGD2A, ASTN1, FAM174B, CCDC184, SLC35G2, LEKR1, LRRC20, GALNT14, CYP2U1, FAM184B, ATP9B, ADRA2C, ARSG, TONSL, SLC22A17, PTPN21, NHLRC1,
NFE2L1, CRABP1, CCDC146, ZBTB7B, YIF1B, SP8, MAFA, KCNK6, CPM, SYT10, NEFM, CALHM6, THUMPD2, RALYL, EPHA5, E2F2, CELF4, TMPRSS2, NPR1, MED23, IGDCC3, GNAL, COX6A2, C10orf143, ARHGAP39,
TDRD5, LAYN, HOXA3, CGAS, TLL1, SPG11, RAN, MYCN, FNIP1, PSMD7, NPBWR1, MORC2, MATK, KCNH1, DDX56, FOXL2NB, FOXL2, DIPK2A, ZNF239, TMEM109, KIF2A, GRM2, DBNL, B3GNT4, ZNF704,
STXBP6, PFKFB3, NOXA1, MFSD6, IL13, SFRP2, RAD54L2, MOB4, FOXO6, CLMP, ARRDC2, ZNF22, PXDC1, PPP1R3E, NEUROG2, NEMF, GOLT1A, TIMCC, BCL2L2-PABPN1, BCL2L2, MKX, ITPKA, EMX2, DDN, CERS6,
RET, NUDT19, MARCHF9, GPR156, FSTL4, CDK4, CBX7, ZNF385C, PPP3CC, NCCRP1, MAP2K7, HS6ST2, TXNRD3, PTTG1IP, PRLHR, MICA, MEST, ICAM1, HNRNPF, ATAD2, ASCL4, ASAP1, RNF138, NID1, MLNR,
CD163L1, BFSP1, TRIM33, SLC8B1, MLH3, LPAR3, HAPLN2, GIPC2, FZD1, VSTM2B, UAP1, PPP1R3B, KLRG2, HNRNPR, C19orf25, SPR, PAH, FAM185A, CCDC126, ASCL1, STEAP3, ZNF565, STX18, NEUROD2, ELOVL3,
DUSP23, STIP1, PHYHIPL, OTULIN, MYL7, LGALS1, GPR27, GCK, ELMO3, EIF4E3, CRTAC1, ZNF32, SLC35A3, PDE12, DDX3X, RAB38, OBSL1, INHA, TRPC4AP, TMEM141, PRKAR1B, ONECUT1, LYNX1-SLURP2, LYNX1, HYLS1,
HPSE, CEP63, BMP7, ANAPC13, PPP1R14B, PLCB3, PGRMC2, OARD1, NXNL2, HSPE1-MOB4, HSPE1, HSPD1, HOXB9, GRIN2A, FKBP2, ATP5F1E, ABCC4, ZFP37, TEX30, LAMP3, KLF11, KATNA1, G2E3, CC2D2B, SYNM,
PPA1, GATM, SLX9, CENPS-CORT, CENPS, ZBTB35, VHL, TIMELESS, RIPPLY2, PNPT1, LOXL3, DOK1, KAT5, ERVMER34-1, EFNB2, DIP2A, WDR81, TAFA2, SH3GL2, NTRK1, MTR, MARVELD1, INSRR, HK2, CBX4,
TMEM70, HOOK1, ELOC, CFD, ABTB3, SYT2, SMARCD2, PPP1R3C, DLX3, COL12A1, CALN1, ZNF593, PTGER1, CTSH, COPS6, C1orf232, RGS7BP, GSC2, DNA2, SIK2, MIS18BP1, KCNMA1, GPC3, GOLGA8A, BTN1A1,
SMG7, RYR2, LEF1, EFCAB13, CYP11A1, ARSA, TMEM179, DISP3, ZFAND4, XXYLT1, TEDC2, SNAP47, PPP2R5A, PCYOX1, JMJD4, DENND2A, DCAF10, RAD9A, CDCA7, YBX2, SVEP1, STARD9, ST14, NUF2, FAM149A
